glycolipid transfer activity
Gallus gallus, Gene Ontology annotations

Removes a glycolipid from a membrane or a monolayer lipid particle, transports it through the aqueous phase while protected in a hydrophobic pocket, and brings it to an acceptor membrane or lipid particle. A glycolipid is a compound usually containing 1-4 linked monosaccharide residues joined by a glycosyl linkage to a lipid.

Identifier: GO:0017089
Synonyms: glycolipid carrier activity
Parent terms: is a lipid transfer activity
Child terms with annotated genes: cerebroside transfer activity (1)
Aspect: molecular function
Evidence codes: IEA electronic annotation

Genes annotated directly (1):
- GLTP (glycolipid transfer protein): enables, IEA

Further genes annotated to more specific terms (1):
- PLTP (phospholipid transfer protein)
